Organism: Homo sapiens
Source: Rat Genome Database disease ontology annotations
Evidence codes: EXP inferred from experiment

Genes annotated directly (1):
- CAV3 (caveolin 3): EXP from CTD PMID:11431690

Disease: rippling muscle disease 1
A muscle tissue disease characterized by electrically silent contractions of the skeletal muscles in response to mechanical stimuli. It has material basis in mutation in the gene localized to 1q41 at the distal end of the long arm of chromosome 1, has symptom characteristic lateral rolling movement of muscle, has symptom muscle cramps, has symptom muscle pain, has symptom muscle stiffness during or following exercise.
Identifier: DOID:0070308
Synonyms: RMD1
Parent terms: is a muscle tissue disease
